Relations of Homo sapiens EID1 in curated interaction databases, through Pathway Commons

EID1 interacts with ARID4A (HPRD) [PMID 9660940]; ASPM (IntAct/BioGRID) [PMID 28514442, 33961781]; BDH2 (IntAct/BioGRID) [PMID 28514442]; CAMSAP3 (BioGRID) [PMID 26631746]; CREBBP (BioGRID) [PMID 15987788, 24167073]; CUL1 (IntAct/BioGRID) [PMID 28514442]; DISP1 (BioGRID) [PMID 26631746]; DMBT1 (BioGRID) [PMID 26631746]; DNAJA1 (BioGRID) [PMID 26631746]; EIF4EBP1 (IntAct) [PMID 17353931]; EP300 (BioGRID/HPRD) [PMID 11073989, 11073990, 11964378, 24167073]; FBXO21 (IntAct/BioGRID) [PMID 26085330, 26631746, 28514442, 33961781]; H2AC4 (BioGRID) [PMID 11964378]; H2AC8 (BioGRID) [PMID 11964378]; H2BC3 (BioGRID) [PMID 11964378]; H3C1 (BioGRID) [PMID 11964378]; H3C10 (BioGRID) [PMID 11964378]; H3C11 (BioGRID) [PMID 11964378]; H3C12 (BioGRID) [PMID 11964378]; H3C2 (BioGRID) [PMID 11964378]; H3C3 (BioGRID) [PMID 11964378]; H3C4 (BioGRID) [PMID 11964378]; H3C6 (BioGRID) [PMID 11964378]; H3C7 (BioGRID) [PMID 11964378]; H3C8 (BioGRID) [PMID 11964378].
EID1 interacts with H4C1 (BioGRID) [PMID 11964378]; H4C11 (BioGRID) [PMID 11964378]; H4C12 (BioGRID) [PMID 11964378]; H4C13 (BioGRID) [PMID 11964378]; H4C14 (BioGRID) [PMID 11964378]; H4C15 (BioGRID) [PMID 11964378]; H4C16 (BioGRID) [PMID 11964378]; H4C2 (BioGRID) [PMID 11964378]; H4C3 (BioGRID) [PMID 11964378]; H4C4 (BioGRID) [PMID 11964378]; H4C5 (BioGRID) [PMID 11964378]; H4C6 (BioGRID) [PMID 11964378]; H4C8 (BioGRID) [PMID 11964378]; H4C9 (BioGRID) [PMID 11964378]; HNF4A (BIND) [PMID 14988562]; IQGAP1 (BioGRID) [PMID 26631746]; JAK1 (BioGRID) [PMID 26631746]; KAT2A (BioGRID) [PMID 11964378]; KLC2 (IntAct/BioGRID) [PMID 28514442]; MAGEA1 (IntAct/BioGRID) [PMID 21364888]; MAGED2 (BioGRID) [PMID 21364888]; MAGEF1 (IntAct/BioGRID) [PMID 21364888]; MAGEH1 (BioGRID) [PMID 21364888]; MDM2 (BioGRID/HPRD) [PMID 11073989, 24167073]; MTPAP (IntAct/BioGRID) [PMID 28514442].
EID1 interacts with MYO1D (IntAct/BioGRID) [PMID 28514442]; MYO5A (IntAct/BioGRID) [PMID 28514442, 33961781]; MYO9B (IntAct/BioGRID) [PMID 28514442]; NCOA2 (BioGRID) [PMID 11964378]; NDN (IntAct/BioGRID) [PMID 21364888, 24722188, 26871637, 32529326]; NR0B2 (BioGRID/HPRD) [PMID 11964378, 14963109, 20516075]; ONECUT1 (BIND) [PMID 14988562]; PCID2 (BioGRID) [PMID 24167073]; PCNA (IntAct) [PMID 26030842]; PCNT (BioGRID) [PMID 26631746]; PFKP (BioGRID) [PMID 26631746]; PSEN2 (IntAct/BioGRID) [PMID 21163940]; RASA3 (BioGRID) [PMID 26631746]; RB1 (BIND/BioGRID/HPRD) [PMID 11073989, 11073990, 11223246, 11964378, 15044952, 15806172 and 1 more]; RCN2 (BioGRID) [PMID 26631746]; RPL21 (BioGRID) [PMID 26631746]; RPL37A (BioGRID) [PMID 26631746]; SCAF11 (BioGRID) [PMID 26631746]; SHANK3 (IntAct/BioGRID) [PMID 21653829]; SLIRP (BioGRID) [PMID 26631746]; TESK2 (BioGRID) [PMID 26631746]; TRIM27 (BIND/BioGRID/HPRD) [PMID 15837424]; UBAC1 (IntAct) [PMID 17353931]; UBB (IntAct/BioGRID) [PMID 28514442, 33961781]; UBE3A (IntAct/BioGRID) [PMID 21900206].
EID1 interacts with XPO1 (BioGRID) [PMID 26673895]; XRCC6 (IntAct/BioGRID) [PMID 21900206].